Organism: Homo sapiens
Source: Harmonizome dataset HMDB Metabolites of Enzymes
Set type: metabolite
Association: protein-metabolite associations by manual literature curation
Measurement: association by literature curation

Genes (77):
- PLD3 (phospholipase D family member 3)
- ATP8A2 (ATPase phospholipid transporting 8A2)
- ATP11B (ATPase phospholipid transporting 11B (putative))
- PLA2G12B (phospholipase A2 group XIIB)
- PLA2G2D (phospholipase A2 group IID)
- LRAT (lecithin retinol acyltransferase)
- APOA5 (apolipoprotein A5)
- PLA2G2F (phospholipase A2 group IIF)
- ATP8A1 (ATPase phospholipid transporting 8A1)
- LYPLA2 (lysophospholipase 2)
- PLSCR3 (phospholipid scramblase 3)
- PLA2G4A (phospholipase A2 group IVA)
- ATP8B2 (ATPase phospholipid transporting 8B2)
- PLSCR5 (phospholipid scramblase family member 5)
- ATP10A (ATPase phospholipid transporting 10A (putative))
- PLA2G4C (phospholipase A2 group IVC)
- MOGAT2 (monoacylglycerol O-acyltransferase 2)
- BDH1 (3-hydroxybutyrate dehydrogenase 1)
- ATP8B1 (ATPase phospholipid transporting 8B1)
- PLA2G4D (phospholipase A2 group IVD)
- LPCAT2 (lysophosphatidylcholine acyltransferase 2)
- PCYT1B (phosphate cytidylyltransferase 1B, choline)
- PLD1 (phospholipase D1)
- PEBP4 (phosphatidylethanolamine binding protein 4)
- PLB1 (phospholipase B1)
- LPCAT1 (lysophosphatidylcholine acyltransferase 1)
- PLSCR4 (phospholipid scramblase 4)
- PLA2G1B (phospholipase A2 group IB)
- PLD6 (phospholipase D family member 6)
- PLSCR2 (phospholipid scramblase 2)
- ARFGAP1 (ARF GTPase activating protein 1)
- ATP9A (ATPase phospholipid transporting 9A)
- ATP8B3 (ATPase phospholipid transporting 8B3)
- LCAT (lecithin-cholesterol acyltransferase)
- SGMS2 (sphingomyelin synthase 2)
- LPCAT3 (lysophosphatidylcholine acyltransferase 3)
- PLD2 (phospholipase D2)
- ATP11A (ATPase phospholipid transporting 11A)
- PITPNB (phosphatidylinositol transfer protein beta)
- PEMT (phosphatidylethanolamine N-methyltransferase)
- CLC (Charcot-Leyden crystal galectin)
- PLA2G4E (phospholipase A2 group IVE)
- PLD4 (phospholipase D family member 4)
- LYPLA1 (lysophospholipase 1)
- PLA2G2A (phospholipase A2 group IIA)
- ABCB4 (ATP binding cassette subfamily B member 4)
- CHPT1 (choline phosphotransferase 1)
- PLA2G4F (phospholipase A2 group IVF)
- PTDSS1 (phosphatidylserine synthase 1)
- PLA2G6 (phospholipase A2 group VI)
- PLSCR1 (phospholipid scramblase 1)
- PLA2G4B (phospholipase A2 group IVB)
- PEBP1 (phosphatidylethanolamine binding protein 1)
- PLA2G5 (phospholipase A2 group V)
- PITPNM1 (phosphatidylinositol transfer protein membrane associated 1)
- PLA2G2C (phospholipase A2 group IIC)
- PLTP (phospholipid transfer protein)
- PCYT1A (phosphate cytidylyltransferase 1A, choline)
- PLA2G12A (phospholipase A2 group XIIA)
- PCTP (phosphatidylcholine transfer protein)
- ATP11C (ATPase phospholipid transporting 11C (ATP11C blood group))
- PNPLA6 (patatin like domain 6, lysophospholipase)
- PLCD3 (phospholipase C delta 3)
- ATP10D (ATPase phospholipid transporting 10D (putative))
- SGMS1 (sphingomyelin synthase 1)
- CHKA (choline kinase alpha)
- PITPNM2 (phosphatidylinositol transfer protein membrane associated 2)
- ATP10B (ATPase phospholipid transporting 10B (putative))
- PITPNM3 (PITPNM family member 3)
- SCGB1A1 (secretoglobin family 1A member 1)
- ATP8B4 (ATPase phospholipid transporting 8B4 (putative))
- PLA2G10 (phospholipase A2 group X)
- PITPNA (phosphatidylinositol transfer protein alpha)
- PLA2G15 (phospholipase A2 group XV)
- PLA2G3 (phospholipase A2 group III)
- PLA2G2E (phospholipase A2 group IIE)
- CEPT1 (choline/ethanolamine phosphotransferase 1)

Set: PC(16:1(9Z)/18:4(6Z,9Z,12Z,15Z))
Link: http://www.hmdb.ca/metabolites/HMDB08009
